microRNA set: trigeminal nerve development (GO:0021559)
Species: Mus musculus
Database: miEAA, GO Annotations indirect mature

microRNAs (20):
mmu-miR-15a-5p mmu-miR-15b-5p mmu-miR-16-5p mmu-miR-1907 mmu-miR-195a-5p mmu-miR-1967 mmu-miR-290a-5p mmu-miR-292a-5p mmu-miR-3059-5p mmu-miR-3086-3p mmu-miR-322-5p mmu-miR-344f-3p mmu-miR-365-3p mmu-miR-3961 mmu-miR-497a-5p mmu-miR-503-5p mmu-miR-5113 mmu-miR-681 mmu-miR-692 mmu-miR-712-5p
